Gene set: PMC9134960-aging-14-204042-s001.docx-0-FASTK FASTK
Species: Homo sapiens
Database: Enrichr library Rummagene kinases
Study: PMC9134960
Set type: gene sets mined from supplementary tables of open-access papers
Resource: https://rummagene.com/

Genes (136):
- MNT (MAX network transcriptional repressor)
- LGALS12 (galectin 12)
- FGB (fibrinogen beta chain)
- GZMB (granzyme B)
- MAPK8IP2 (mitogen-activated protein kinase 8 interacting protein 2)
- ITM2C (integral membrane protein 2C)
- GZMH (granzyme H)
- GATA4 (GATA binding protein 4)
- IL12A (interleukin 12A)
- IL19 (interleukin 19)
- FIS1 (fission, mitochondrial 1)
- GNAI2 (G protein subunit alpha i2)
- ING2 (inhibitor of growth family member 2)
- HIC1 (HIC ZBTB transcriptional repressor 1)
- IL33 (interleukin 33)
- GNAI3 (G protein subunit alpha i3)
- HIPK2 (homeodomain interacting protein kinase 2)
- HTT (huntingtin)
- HMGB2 (high mobility group box 2)
- IGF1 (insulin like growth factor 1)
- IL7 (interleukin 7)
- FIGNL1 (fidgetin like 1)
- HIPK1 (homeodomain interacting protein kinase 1)
- IFI27 (interferon alpha inducible protein 27)
- LRRK2 (leucine rich repeat kinase 2)
- HIF1A (hypoxia inducible factor 1 subunit alpha)
- KRT18 (keratin 18)
- FBXW7 (F-box and WD repeat domain containing 7)
- FNIP2 (folliculin interacting protein 2)
- HYAL2 (hyaluronidase 2)
- LY96 (lymphocyte antigen 96)
- FGG (fibrinogen gamma chain)
- INHBB (inhibin subunit beta B)
- GSK3A (glycogen synthase kinase 3 alpha)
- GABARAP (GABA type A receptor-associated protein)
- MAZ (MYC associated zinc finger protein)
- IVNS1ABP (influenza virus NS1A binding protein)
- FSTL1 (follistatin like 1)
- MIF (macrophage migration inhibitory factor)
- FGFR3 (fibroblast growth factor receptor 3)
- IKBKE (inhibitor of nuclear factor kappa B kinase subunit epsilon)
- FGA (fibrinogen alpha chain)
- GSDME (gasdermin E)
- MLLT11 (MLLT11 transcription factor 7 cofactor)
- MAEL (maelstrom spermatogenic transposon silencer)
- MAGEA9 (MAGE family member A9)
- IL6R (interleukin 6 receptor)
- HINT1 (histidine triad nucleotide binding protein 1)
- PYHIN1 (pyrin and HIN domain family member 1)
- ING5 (inhibitor of growth family member 5)
- MAGEA1 (MAGE family member A1)
- ICAM1 (intercellular adhesion molecule 1)
- IFNB1 (interferon beta 1)
- GDNF (glial cell derived neurotrophic factor)
- MAGEA6 (MAGE family member A6)
- IFNG (interferon gamma)
- FBH1 (F-box DNA helicase 1)
- IFI27L2 (interferon alpha inducible protein 27 like 2)
- MNDA (myeloid cell nuclear differentiation antigen)
- FYN (FYN proto-oncogene, Src family tyrosine kinase)
- JUN (Jun proto-oncogene, AP-1 transcription factor subunit)
- MMP9 (matrix metallopeptidase 9)
- GFRAL (GDNF family receptor alpha like)
- MAPK8 (mitogen-activated protein kinase 8)
- FEM1B (fem-1 homolog B)
- FZD9 (frizzled class receptor 9)
- HSPA1A (heat shock protein family A (Hsp70) member 1A)
- HMOX1 (heme oxygenase 1)
- ITGAV (integrin subunit alpha V)
- MDM2 (MDM2 proto-oncogene)
- IL4 (interleukin 4)
- GCLM (glutamate-cysteine ligase modifier subunit)
- HSPA1B (heat shock protein family A (Hsp70) member 1B)
- GPER1 (G protein-coupled estrogen receptor 1)
- GATA1 (GATA binding protein 1)
- IL20RA (interleukin 20 receptor subunit alpha)
- HGF (hepatocyte growth factor)
- MAGEA3 (MAGE family member A3)
- GSTP1 (glutathione S-transferase pi 1)
- GRINA (glutamate ionotropic receptor NMDA type subunit associated protein 1)
- MAGEA10 (MAGE family member A10)
- HRAS (HRas proto-oncogene, GTPase)
- INS (insulin)
- MLH1 (mutL homolog 1)
- HYOU1 (hypoxia up-regulated 1)
- GPX1 (glutathione peroxidase 1)
- GHITM (growth hormone inducible transmembrane protein)
- ITGA6 (integrin subunit alpha 6)
- FXN (frataxin)
- IL2 (interleukin 2)
- ITPR1 (inositol 1,4,5-trisphosphate receptor type 1)
- G0S2 (G0/G1 switch 2)
- HRK (harakiri, BCL2 interacting protein)
- LTBR (lymphotoxin beta receptor)
- ITPRIP (inositol 1,4,5-trisphosphate receptor interacting protein)
- GSKIP (GSK3B interacting protein)
- MKNK2 (MAPK interacting serine/threonine kinase 2)
- INHBA (inhibin subunit beta A)
- MAP2K5 (mitogen-activated protein kinase kinase 5)
- MADD (MAP kinase activating death domain)
- KDM1A (lysine demethylase 1A)
- LCK (LCK proto-oncogene, Src family tyrosine kinase)
- IFI27L1 (interferon alpha inducible protein 27 like 1)
- MAGEA2 (MAGE family member A2)
- KRT8 (keratin 8)
- GSK3B (glycogen synthase kinase 3 beta)
- HDAC1 (histone deacetylase 1)
- HIP1R (huntingtin interacting protein 1 related)
- HERPUD1 (homocysteine inducible ER protein with ubiquitin like domain 1)
- KITLG (KIT ligand)
- HNRNPK (heterogeneous nuclear ribonucleoprotein K)
- MARCHF7 (membrane associated ring-CH-type finger 7)
- FGF10 (fibroblast growth factor 10)
- MAGEA9B (MAGE family member A9B)
- MAPK8IP1 (mitogen-activated protein kinase 8 interacting protein 1)
- MELK (maternal embryonic leucine zipper kinase)
- MAGEA11 (MAGE family member A11)
- MFF (mitochondrial fission factor)
- HSPB1 (heat shock protein family B (small) member 1)
- MAGEA12 (MAGE family member A12)
- HTRA2 (HtrA serine peptidase 2)
- MAPK7 (mitogen-activated protein kinase 7)
- HIP1 (huntingtin interacting protein 1)
- ITGAM (integrin subunit alpha M)
- FHIT (fragile histidine triad diadenosine triphosphatase)
- JMY (junction mediating and regulatory protein, p53 cofactor)
- INCA1 (inhibitor of CDK, cyclin A1 interacting protein 1)
- MAGEA2B (MAGE family member A2B)
- MAGEA4 (MAGE family member A4)
- MAP3K5 (mitogen-activated protein kinase kinase kinase 5)
- LGALS3 (galectin 3)
- FGFR1 (fibroblast growth factor receptor 1)
- MAPK9 (mitogen-activated protein kinase 9)
- MAGEA8 (MAGE family member A8)
- JAK2 (Janus kinase 2)
- GGCT (gamma-glutamylcyclotransferase)
